Relations of Homo sapiens PRPF8 in MSigDB transcription factor motif sets, through Pathway Commons

PRPF8 has its expression controlled by PITX2.